Transcription factor: ZNF653 (zinc finger protein 653)
Species: Homo sapiens
Database: ChEA3 tissue library, heart
Content: genes co-expressed with the factor in samples of this tissue

Co-expressed genes (300):
PEX11G, KHK, VPS37D, GET3, UBE2M, PSME1, INO80B, C10orf95, TSNAXIP1, LIPT2, WDR25, HEXIM2, CCDC167, PARD6A, NAA80, ARPC4-TTLL3, PMF1-BGLAP, LRRC45, CD81, ZNF696, ZDHHC1, FBF1, ZNF622, C8G, PFN4,
RP11-1012A1.4, NOC4L, SCNN1D, TBC1D10C, STK32C, ZHX1-C8orf76, CATSPER3, NPM2, CEACAM21, LYG1, GCHFR, ATP5MF-PTCD1, ZNF446, KLHDC9, AC002985.3, TSKS, DCPS, VASP, LHX9, RP11-343C2.11, TFPT, SKAP1, PRRG2, INMT-MINDY4, LRRC23,
NOP10, CHURC1-FNTB, CCDC61, WASHC3, RP1-101G11.2, NOX3, IGLV8-61, NMB, IGHV5-51, KIF19, TSEN2P1, SHLD1, NCAPH2, CRTAM, ZFYVE21, ZMYND15, SNAPC4, INTS9, PPP1R36, RP11-793H13.10, PRDX5, ZFP91-CNTF, MON1A, TMEM39B, EAF2,
AQP7P3, IL36R, MAP7D1, CD247, CNTN2, GLT1D1, ZNF777, COX7A1, ASIC4, KRABD1, CA9, PSMB7, HCST, ALOX15B, AC008074.1, LAMTOR2, COX7A2, TREM2, ZIM2, MTMR14, S100A2, TMEM63C, STRA13, LRRC27, ADAMTS7P1,
AURKC, VWA3A, ATOX1, SNRPD2, EIF1, MCF2, SLC25A3, MAGOH, RHPN1, ZNF576, RFXANK, CFAP161, C11orf52, ZCWPW1, ZFP69, CD3E, CALCR, ZNF18, EHF, ZNF707, NPY5R, DAZAP1, COP1, TSNARE1, CASTOR1,
LY86, CES1P1, CCDC158, DTX2P1, SPAG7, EXOC3L4, GPX4, RP5-874C20.8, PRMT1, CAPN14, HYI, RTN2, PPAN, SPIN2B, ARMC7, PSAP, WDR49, CTNNBL1, ACTR5, TTC21A, COPE, FAM81B, C1orf54, UQCRC1, SLC9A5,
FAM149A, SGSM3, CLCNKA, IFT27, LHPP, YJU2, TMED1, DDRGK1, ZNF222, MARK2, HAGHL, RTEL1, ZNF346, CCDC62, CEP19, SH2D2A, STX4, NDOR1, KATNB1, PQBP1, CCDC124, FCRL1, PSME3, KIF17, EFHB,
MTHFSD, IL34, ELL3, DPEP2, ANGPTL5, RFX1, STOML2, SPMIP6, MRPS15, LRP5L, PLA2G12B, IL2RB, EBNA1BP2, SGF29, DMAP1, WSCD2, NTHL1, JMJD4, ASIP, KAT5, THYN1, TBC1D10B, IFT54, AGMO, CHCHD6,
WDR4, EVI5L, UROD, TRMT2A, PSEN2, PLA2G4B, EIPR1, CDKN3, ZNF34, FARSA, RBAK-RBAKDN, TCEA2, DLGAP3, CTD-2027I19.2, HDDC2, CRYZ, STK11IP, TMEM219, ZNF670, MPL, MYL2, TBC1D10A, ARPC5L, ABHD6, INPPL1,
SHARPIN, AZIN2, ZNF76, VILL, ANO4, PMM1, SCAMP3, TAB1, REEP2, PCYT2, NRBP1, ADCK2, RBM34, LRWD1, POMGNT1, RTF2, CCDC22, ZNF517, ZBTB17, ACBD4, ANO8, BAIAP2, AC084219.2, GALK1, STARD3,
TMEM222, EBF4, FLT3LG, RNF167, CRHR2, REM1, CTU1, ZNF212, ZDHHC12, GMDS, S100A6, UQCR10, SNX15, CCDC47, IL20RA, CLASRP, BLVRA, RAPGEFL1, MORN1, PPP6R2, FAH, RASGRP4, ZNF775, HAUS8, PDRG1,
ATAD3A, RHBDD3, DYRK4, SNCG, NSMCE2, TMEM234, RP11-762I7.5, SLC49A3, PDE6B, RGS14, RNF25, THOP1, RASAL3, PSMC4, P2RX5, TRIM21, THSD7B, PLCD1, ERAL1, MRPL53, GPS1, UCP1, EXOSC5, TNNT2, MED24
